Organism: Homo sapiens
Source: miEAA, miRPathDB GO Molecular function mature

microRNAs (1):
hsa-miR-449b-3p

microRNA set: estrogen receptor activity
